Organism: Mus musculus
Source: Mouse Genome Informatics, Mammalian Phenotype annotations of single-gene genotypes

Genes whose perturbation gives this phenotype (55):
- Adgrv1 (adhesion G protein-coupled receptor V1): Adgrv1<frings>/Adgrv1<frings> PMID:15820310
- Atp2b2 (ATPase, Ca++ transporting, plasma membrane 2): Atp2b2<dfw>/Atp2b2<dfw> PMID:11875276; Atp2b2<Obv>/Atp2b2<+> PMID:18974863; Atp2b2<Obv>/Atp2b2<Obv> PMID:18974863; 2 more
- Cacna1d (calcium channel, voltage-dependent, L type, alpha 1D subunit): Cacna1d<tm1Jst>/Cacna1d<tm1Jst> PMID:12684182
- Casp3 (caspase 3): Casp3<mldy>/Casp3<mldy>
- Cdc14a (CDC14 cell division cycle 14A): Cdc14a<tm1a(EUCOMM)Hmgu>/Cdc14a<tm1b(EUCOMM)Hmgu> PMID:29293958; Cdc14a<tm1b(EUCOMM)Hmgu>/Cdc14a<tm1b(EUCOMM)Hmgu> PMID:29293958; Cdc14a<tm1d(EUCOMM)Hmgu>/Cdc14a<tm1d(EUCOMM)Hmgu> PMID:29293958; 1 more
- Cdh23 (cadherin related 23 (otocadherin)): Cdh23<sals>/Cdh23<sals> PMID:19270079; Cdh23<v>/Cdh23<v> PMID:13336002; Cdh23<Jera>/Cdh23<Jera> PMID:21689626; 2 more
- Cdkn2d (cyclin dependent kinase inhibitor 2D): Cdkn2d<tm1Maro>/Cdkn2d<tm1Maro> PMID:12717441
- Cib2 (calcium and integrin binding family member 2): Cib2<tm1.1Aela>/Cib2<tm1.1Aela> PMID:29084757
- Cldn14 (claudin 14): Cldn14<tm1Tbf>/Cldn14<tm1Tbf> PMID:12913076
- Ednrb (endothelin receptor type B): Ednrb<WS4>/Ednrb<WS4> PMID:11773966
- Ercc1 (excision repair cross-complementing rodent repair deficiency, complementation group 1): Ercc1<tm1Jhjh>/Ercc1<tm2Jhjh> PMID:22257940
- Espn (espin): Espn<je>/Espn<je> PMID:1636414; Espn<je>/Espn<+> PMID:1636414
- Fbxo2 (F-box protein 2): Fbxo2<tm1Hlp>/Fbxo2<tm1Hlp> PMID:17494702
- Fzd4 (frizzled class receptor 4): Fzd4<tm1Nat>/Fzd4<tm1Nat> PMID:15035989
- Gata3 (GATA binding protein 3): Gata3<tm1Gsv>/Gata3<+> PMID:15207274
- Gfi1 (growth factor independent 1 transcription repressor): Gfi1<tm1Sho>/Gfi1<tm1Sho> PMID:12441305
- Gjb6 (gap junction protein, beta 6): Gjb6<tm1Kwi>/Gjb6<tm1Kwi> PMID:12490528
- Grxcr1 (glutaredoxin, cysteine rich 1): Grxcr1<pi-tde>/Grxcr1<pi-tde> PMID:12405956; Grxcr1<pi>/Grxcr1<pi> PMID:13336002
- Gy (gyro deletion region): Gy/Y PMID:3460077
- Idua (iduronidase, alpha-L): Idua<tm1Efn>/Idua<tm1Efn> PMID:17101178
- Kcne1 (potassium voltage-gated channel, Isk-related subfamily, member 1): Kcne1<tm1Sfh>/Kcne1<tm1Sfh> PMID:8982171
- Kit (Kit proto-oncogene receptor tyrosine kinase): Kit<Wads>/Kit<Wads> PMID:15731517
- Lhfpl5 (lipoma HMGIC fusion partner-like 5): Lhfpl5<hscy>/Lhfpl5<hscy> PMID:15905332
- Loxhd1 (lipoxygenase homology domains 1): Loxhd1<sba>/Loxhd1<sba> PMID:19732867
- Marveld2 (MARVEL (membrane-associating) domain containing 2): Marveld2<tm1.1Sria>/Marveld2<tm1.1Sria> PMID:23979167; Marveld2<tm1Sats>/Marveld2<tm1Sats> PMID:26677943
- Mcoln3 (mucolipin 3): Mcoln3<Va>/Mcoln3<+>; Mcoln3<Va>/Mcoln3<Va>
- Mir96 (microRNA 96): Mir96<Dmdo>/Mir96<Dmdo> PMID:19363478; Mir96<Dmdo>/Mir96<+> PMID:19363478
- mix: mix/mix<+> PMID:11718241
- Myo15a (myosin XVA): Myo15a<tm1.1Jebd>/Myo15a<tm1.1Jebd> PMID:26302205; Myo15a<sh2-J>/Myo15a<tm1.1Jebd> PMID:26302205
- Myo6 (myosin VI): Myo6<Mhdatlc>/Myo6<+> PMID:10900098; Myo6<sv>/Myo6<sv> PMID:7493015; Myo6<rsv>/Myo6<rsv> PMID:20224170; 2 more
- Myo7a (myosin VIIA): Myo7a<sh1>/Myo7a<sh1> PMID:13336002; Myo7a<ewaso>/Myo7a<ewaso> PMID:23251483; Myo7a<tm1b(EUCOMM)Wtsi>/Myo7a<tm1b(EUCOMM)Wtsi> PMID:31824252
- Ngfr (nerve growth factor receptor (TNFR superfamily, member 16)): Ngfr<tm1Jae>/Ngfr<tm1Jae> PMID:16564506
- nmf118: nmf118/nmf118
- Pcdh15 (protocadherin 15): Pcdh15<av-5J>/Pcdh15<av-5J>; Pcdh15<av-J>/Pcdh15<av-J> PMID:11124469; Pcdh15<av-2J>/Pcdh15<av-2J> PMID:11124469; 3 more
- Polg (polymerase (DNA directed), gamma): Polg<tm1Prol>/Polg<tm1Prol> PMID:16870370
- Pou4f3 (POU domain, class 4, transcription factor 3): Pou4f3<tm1Xia>/Pou4f3<tm1Xia> PMID:15254021; Pou4f3<ddl>/Pou4f3<ddl> PMID:15254021
- Ptprq (protein tyrosine phosphatase receptor type Q): Ptprq<tm1Bow>/Ptprq<tm1Bow> PMID:14534255; Ptprq<tm2Bow>/Ptprq<tm2Bow> PMID:14534255
- Rdx (radixin): Rdx<tm1Sts>/Rdx<tm1Sts> PMID:15314067
- Rest (RE1-silencing transcription factor): Rest<tm1.2Bban>/Rest<+> PMID:29961578
- S1pr2 (sphingosine-1-phosphate receptor 2): S1pr2<tm1Rlp>/S1pr2<tm1Rlp> PMID:17284444
- Slc12a6 (solute carrier family 12, member 6): Slc12a6<tm1Tjj>/Slc12a6<tm1Tjj> PMID:14532115
- Slc26a4 (solute carrier family 26, member 4): Slc26a4<tm1Egr>/Slc26a4<tm1Egr> PMID:15320950; Slc26a4<tm1.1Dontu>/Slc26a4<tm1.1Dontu> PMID:21811566; Slc26a4<tm1.1Dontu>/Slc26a4<tm1.1Dontu> PMID:23755160; 2 more
- Slc26a5 (solute carrier family 26, member 5): Slc26a5<tm1Jnz>/Slc26a5<tm1Jnz> PMID:15207913
- Slc4a7 (solute carrier family 4, sodium bicarbonate cotransporter, member 7): Slc4a7<tm1Krtz>/Slc4a7<tm1Krtz> PMID:12808454
- Slc7a8 (solute carrier family 7 (cationic amino acid transporter, y+ system), member 8): Slc7a8<tm1Geno>/Slc7a8<tm1Geno> PMID:29355479
- Sod1 (superoxide dismutase 1, soluble): Sod1<tm1Cep>/Sod1<tm1Cep> PMID:10466888
- Synj2 (synaptojanin 2): Synj2<mozart>/Synj2<mozart> PMID:21423608
- Thrb (thyroid hormone receptor beta): Thrb<tm1.1Syc>/Thrb<tm1.1Syc> PMID:12382103
- Tmc1 (transmembrane channel-like gene family 1): Tmc1<tm1.1Ajg>/Tmc1<tm1.1Ajg> PMID:22105175
- Tmie (transmembrane inner ear): Tmie<sr>/Tmie<sr> PMID:14027064
- Tmprss3 (transmembrane protease, serine 3): Tmprss3<m1Ingm>/Tmprss3<m1Ingm> PMID:21454591
- Tmtc4 (transmembrane and tetratricopeptide repeat containing 4): Tmtc4<tm1(KOMP)Vlcg>/Tmtc4<tm1(KOMP)Vlcg> PMID:30188326
- Tub (TUB bipartite transcription factor): Tub<tub>/Tub<tub> PMID:7612867
- Usp53 (ubiquitin specific peptidase 53): Usp53<mbo>/Usp53<mbo> PMID:26609154
- Whrn (whirlin): Whrn<wi>/Whrn<wi>

Further genes annotated to more specific terms (55):
Ppip5k2, Ush1g, Psap, Barhl1, Kcnq1, Sun1, Alg10, Clic5, Elmod3, Myo3a, Tmem63b, Cldn9, Celsr1, Pou3f4, Kcnq4, Cldn11, Ercc8, Grid1, Syne4, Ush1c, Slc1a3, Map3k1, Hgf, Pax8, Mpv17,
Pou1f1, Scarb2, Kcnj10, Gabrb3, Slc19a2, Fscn2, Wfs1, Cmah, Tomt, Msrb3, cir, Kcnma1, Gpx1, Apoe, Gabrb2, Ercc6, Ndp, Ap1g1, Cobl, m12Anu, Atp8b1, Smpx, Atoh1, Gabra5, Klc2,
Slc12a7, Tprn, Ocm, Ildr1, Srrm4

Phenotype: cochlear hair cell degeneration
degeneration or loss of the sensory epithelial cells of the cochlea; these cells are in synaptic contact with the auditory nerve
Identifier: MP:0004362
Synonyms: cochlea auditory hair cell degeneration
Parent terms: is a abnormal cochlear hair cell morphology; is a neuron degeneration
Child terms with annotated genes: cochlear inner hair cell degeneration (57); cochlear outer hair cell degeneration (87)
